Phenotype: avnosmia
Species: Mus musculus
Database: Mouse Genome Informatics, Mammalian Phenotype annotations of single-gene genotypes
Description: loss of the ability to detect pheromones through the vomeronasal system
Identifier: MP:0004513
Parent terms: is a abnormal somatic nervous system physiology

Genes whose perturbation gives this phenotype (1):
- Vmn2r26 (vomeronasal 2, receptor 26): Vmn2r26<tm2Mom>/Vmn2r26<tm2Mom> PMID:19935653
